Set: PTC5
Species: Saccharomyces cerevisiae
Database: YeastEnrichr library PPI Hubs BioGRID 2018
Set type: interaction partners of the named gene

Genes (77):
- ADE5
- BANP
- BFR1 (Bfr1p)
- CCR4 (CCR4-NOT core exoribonuclease subunit CCR4)
- CCS1 (copper chaperone CCS1)
- CDD1 (cytidine deaminase)
- CKB2 (casein kinase 2 regulatory subunit CKB2)
- COX11 (Cox11p)
- COX2 (cytochrome c oxidase subunit 2)
- CSE4 (centromeric DNA-binding histone H3-like protein CSE4)
- CYC2 (oxidoreductase)
- CYT1 (ubiquinol--cytochrome-c reductase catalytic subunit CYT1)
- DHH1 (DExD/H-box ATP-dependent RNA helicase DHH1)
- DLD1 (D-lactate dehydrogenase)
- DSN1 (MIND complex subunit DSN1)
- ERG5 (C-22 sterol desaturase)
- ETR1 (enoyl-)
- FMP25 (Fmp25p)
- FMP30 (N-acetylphosphatidylethanolamine-hydrolyzing phospholipase D)
- FMP52 (Fmp52p)
- FOL2 (GTP cyclohydrolase I)
- FPR3 (peptidylprolyl isomerase FPR3)
- GCS1 (GTPase-activating protein GCS1)
- GUT2 (glycerol-3-phosphate dehydrogenase)
- HEK2 (Hek2p)
- HNT1 (adenosine 5'-monophosphoramidase)
- HSP82 (Hsp90 family chaperone HSP82)
- LSM12 (Lsm12p)
- MAM33 (Mam33p)
- MCR1 (cytochrome-b5 reductase)
- MDM32 (Mdm32p)
- MGM1 (dynamin-related GTPase MGM1)
- MGR1 (Mgr1p)
- MMS22 (Mms22p)
- MOH1 (Moh1p)
- MPM1 (Mpm1p)
- NAB2 (mRNA-binding protein NAB2)
- NAP1 (histone chaperone NAP1)
- NDE1 (NADH-ubiquinone reductase (H(+)-translocating) NDE1)
- NDE2 (NADH-ubiquinone reductase (H(+)-translocating) NDE2)
- NOC2 (mRNA-binding ribosome synthesis protein NOC2)
- NUC1 (ribonuclease)
- OMA1 (metalloendopeptidase)
- OMS1 (putative RNA methyltransferase)
- PDA1 (pyruvate dehydrogenase (acetyl-transferring) subunit E1 alpha)
- PGM2 (phosphoglucomutase PGM2)
- PHB1 (prohibitin subunit PHB1)
- PHB2 (prohibitin subunit PHB2)
- PIG2 (putative protein phosphatase regulator PIG2)
- PMA1 (H(+)-exporting P2-type ATPase PMA1)
- POB3 (FACT complex subunit POB3)
- PRS3 (ribose phosphate diphosphokinase subunit PRS3)
- PSD1 (phosphatidylserine decarboxylase 1)
- PTC5 (type 2C protein phosphatase PTC5)
- PTC7 (type 2C protein phosphatase PTC7)
- RCF2 (Rcf2p)
- RPL23A (60S ribosomal protein uL14 RPL23A)
- RPL4A (60S ribosomal protein uL4 RPL4A)
- RPS10B (40S ribosomal protein eS10 RPS10B)
- RPS20 (40S ribosomal protein uS10 RPS20)
- SBP1 (Sbp1p)
- SCO2 (putative thioredoxin peroxidase SCO2)
- SCW4 (putative family 17 glucosidase)
- SIP5 (Sip5p)
- SPT16 (chromatin-remodeling protein SPT16)
- SSA2 (Hsp70 family chaperone SSA2)
- SSC1 (Hsp70 family ATPase SSC1)
- TIF6 (translation initiation factor 6)
- TIM10 (protein transporter TIM10)
- TIM50 (protein translocase subunit TIM50)
- TIM54 (Tim22-complex subunit TIM54)
- TOM40 (TOM complex pore protein TOM40)
- TRR1 (thioredoxin-disulfide reductase TRR1)
- UTP18 (Utp18p)
- VMA1 (H(+)-transporting V1 sector ATPase subunit A)
- YDL124W (aldo-keto reductase superfamily protein)
- YME1 (i-AAA protease YME1)
